spindle cell carcinoma
Homo sapiens, Harmonizome dataset DISEASES Text-mining Gene-Disease Association Evidence Scores

A squamous cell carcinoma that is usually composed of the squamous cell type and results in fusiform development of rapidly proliferating cells. (Human Disease Ontology, DOID_4015)

Set type: disease
Association: gene-disease associations from automated text-mining of biomedical literature
Measurement: association by text-mining

Genes (85):
- KRT7 (keratin 7)
- KRT5 (keratin 5)
- TP53 (tumor protein p53)
- CDH16 (cadherin 16)
- CD34 (CD34 molecule)
- CALB2 (calbindin 2)
- MYOG (myogenin)
- FOXO4 (forkhead box O4)
- TFE3 (transcription factor binding to IGHM enhancer 3)
- KRT14 (keratin 14)
- AMACR (alpha-methylacyl-CoA racemase)
- CD68 (CD68 molecule)
- ALK (ALK receptor tyrosine kinase)
- KRT20 (keratin 20)
- CDH1 (cadherin 1)
- SYP (synaptophysin)
- ENO2 (enolase 2)
- MYOD1 (myogenic differentiation 1)
- ERBB2 (erb-b2 receptor tyrosine kinase 2)
- KRT8 (keratin 8)
- MLANA (melan-A)
- MB (myoglobin)
- NAPSA (napsin A aspartic peptidase)
- MIB1 (MIB E3 ubiquitin protein ligase 1)
- CALD1 (caldesmon 1)
- WT1 (WT1 transcription factor)
- B3GAT1 (beta-1,3-glucuronyltransferase 1)
- NKX2-1 (NK2 homeobox 1)
- CHGA (chromogranin A)
- TFEB (transcription factor EB)
- VIM (vimentin)
- VSNL1 (visinin like 1)
- HRAS (HRas proto-oncogene, GTPase)
- CLDN3 (claudin 3)
- KITLG (KIT ligand)
- NCAM1 (neural cell adhesion molecule 1)
- ZNF135 (zinc finger protein 135)
- RREB1 (ras responsive element binding protein 1)
- PDPN (podoplanin)
- PDGFRA (platelet derived growth factor receptor alpha)
- CA9 (carbonic anhydrase 9)
- PGR (progesterone receptor)
- CLDN4 (claudin 4)
- ESR1 (estrogen receptor 1)
- THBD (thrombomodulin)
- HBA1 (hemoglobin subunit alpha 1)
- STX8 (syntaxin 8)
- BCAM (basal cell adhesion molecule (Lutheran blood group))
- HBA2 (hemoglobin subunit alpha 2)
- EML4 (EMAP like 4)
- F8 (coagulation factor VIII)
- PCSK6 (proprotein convertase subtilisin/kexin type 6)
- PIP (prolactin induced protein)
- TLE1 (TLE family member 1, transcriptional corepressor)
- CD99 (CD99 molecule (Xg blood group))
- TMSB10 (thymosin beta 10)
- PDLIM7 (PDZ and LIM domain 7)
- KRT13 (keratin 13)
- UPK3A (uroplakin 3A)
- OSCAR (osteoclast associated Ig-like receptor)
- MKKS (MKKS centrosomal shuttling protein)
- NUTM1 (NUT midline carcinoma family member 1)
- KRAS (KRas proto-oncogene, GTPase)
- CLDN7 (claudin 7)
- FUT4 (fucosyltransferase 4)
- EPCAM (epithelial cell adhesion molecule)
- HCK (HCK proto-oncogene, Src family tyrosine kinase)
- YARS1 (tyrosyl-tRNA synthetase 1)
- EGFR (epidermal growth factor receptor)
- NRAS (NRAS proto-oncogene, GTPase)
- PTGER4 (prostaglandin E receptor 4)
- CDKN2A (cyclin dependent kinase inhibitor 2A)
- LYZ (lysozyme)
- GATA3 (GATA binding protein 3)
- KRT17 (keratin 17)
- PAX2 (paired box 2)
- CDH3 (cadherin 3)
- CDH2 (cadherin 2)
- PTPRC (protein tyrosine phosphatase receptor type C)
- SS18 (SS18 subunit of BAF chromatin remodeling complex)
- CLEC2A (C-type lectin domain family 2 member A)
- EWSR1 (EWS RNA binding protein 1)
- CASP6 (caspase 6)
- S100P (S100 calcium binding protein P)
- CD5 (CD5 molecule)
